Gene list: PMC11373733-ABR-13-34_Suppl1.pdf-278-TIGD1_TIGD1
Species: Homo sapiens
Database: Harmonizome dataset Rummagene Transcription Factor Associations 2026
Study: PMC11373733
Set type: transcription factor
Association: gene-transcription factor associations from automated text-mining of biomedical literature
Measurement: association by text-mining

Genes (33):
- TRAPPC2L (trafficking protein particle complex subunit 2L)
- CFAP410 (cilia and flagella associated protein 410)
- DDX11 (DEAD/H-box helicase 11)
- DRC8 (dynein regulatory complex subunit 8)
- SWI5 (SWI5 homologous recombination repair protein)
- C19orf44 (chromosome 19 open reading frame 44)
- RASSF1 (Ras association domain family member 1)
- BANF1 (barrier to autointegration nuclear assembly factor 1)
- CNTROB (centrobin, centriole duplication and spindle assembly protein)
- PPIE (peptidylprolyl isomerase E)
- FN3KRP (fructosamine 3 kinase related protein)
- RPL35 (ribosomal protein L35)
- ANAPC11 (anaphase promoting complex subunit 11)
- DHX34 (DExH-box helicase 34)
- HEXIM2 (HEXIM P-TEFb complex subunit 2)
- EDF1 (endothelial differentiation related factor 1)
- C22orf15 (chromosome 22 open reading frame 15)
- BUD13 (BUD13 spliceosome associated protein)
- CATSPERQ (catsper channel auxiliary subunit theta)
- MTG1 (mitochondrial ribosome associated GTPase 1)
- NOP58 (NOP58 ribonucleoprotein)
- CLHC1 (clathrin heavy chain linker domain containing 1)
- IGIP (IgA inducing protein)
- PSMG1 (proteasome assembly chaperone 1)
- ITGB3BP (integrin subunit beta 3 binding protein)
- GGCX (gamma-glutamyl carboxylase)
- CCDC191 (coiled-coil domain containing 191)
- BRAT1 (BRCA1 associated ATM activator 1)
- WHR1 (winged helix repair factor 1)
- OVCA2 (OVCA2 serine hydrolase domain containing)
- CLEC2D (C-type lectin domain family 2 member D)
- C14orf93 (chromosome 14 open reading frame 93)
- PIGBOS1 (PIGB opposite strand 1)
